Gene list: PMC5331692-13045 2017 431 MOESM2 ESM.docx-0-PRDM1 PRDM1
Species: Homo sapiens
Database: Enrichr library Rummagene transcription factors
Study: PMC5331692
Set type: gene sets mined from supplementary tables of open-access papers
Resource: https://rummagene.com/

Genes (10):
- IDH2 (isocitrate dehydrogenase (NADP(+)) 2)
- EZH2 (enhancer of zeste 2 polycomb repressive complex 2 subunit)
- ASXL1 (ASXL transcriptional regulator 1)
- SMC3 (structural maintenance of chromosomes 3)
- MAF (MAF bZIP transcription factor)
- CSF3R (colony stimulating factor 3 receptor)
- WAS (WASP actin nucleation promoting factor)
- SF3B1 (splicing factor 3b subunit 1)
- PAX5 (paired box 5)
- RB1 (RB transcriptional corepressor 1)
